Organism: Gallus gallus
Source: miRDB v6.0
Method: targets predicted by MirTarget, scored from 50 to 100; a score above 80 is most likely real

Predicted targets, score 80 to 90 (31):
FBXL3, MED20, UBN1, EPDR1, KAZALD1, BRD8, BDH1A, SALL3, GATA2, MAP1LC3A, NTRK2, TSNAX, SNX8, CCDC177, SLC13A4, LYPD6, RHOB, ARL11, NGB, CSMD1, GAPVD1, NOXA1, XKR6, ELFN2, CXCL12,
DNAJC11, SLC7A11, CLCC1, KDM2A, CSNK1D, INO80D

Predicted targets, score 90 to 100 (5):
CHPT1, COMMD5, PCASP2, RAB11FIP4, RNF10

Transcript models since retired from RefSeq, score 80 or more (32):
- XM_015272625
- XM_015273685
- XM_015273686
- XM_015279914
- XM_015279932
- XM_015288026
- XM_015288333
- XM_015288338
- XM_015288343
- XM_015288348
- XM_015288349
- XM_015292337
- XM_015293077
- XM_015293079
- XM_015293356
- XM_015293357
- XM_015293358
- XM_015294344
- XM_015294649
- XM_015294650
- XM_015294651
- XM_015294652
- XM_015294654
- XM_015294656
- XM_015294657
- XM_015294659
- XM_015294660
- XM_015294875
- XM_015297072
- XM_015297413
- XM_015298876
- XM_015299973

microRNA: gga-miR-18a-3p
